Structure: cranial ganglion (part 1 of 2)
Species: Danio rerio
Database: Alliance of Genome Resources curated wild-type expression
Description: Ganglion which is located in the head.
Identifier: ZFA:0000013
Synonyms: cranial ganglia
Parent terms: is a ganglion
Child terms with annotated genes: lateral line ganglion (184); trigeminal ganglion (213); statoacoustic (VIII) ganglion (71); epibranchial ganglion (60)
Aspect: zebrafish anatomy

Genes expressed here (455):
- atp2b1a: (Pharyngula:Prim-15, RNA in situ); (Pharyngula:Prim-25, RNA in situ)
- atp1b1b: (Pharyngula:High-pec, RNA in situ); (Hatching:Long-pec, RNA in situ)
- kifbp: (Hatching:Long-pec, RNA in situ) PMID:20621975
- robo3: (Segmentation:20-25 somites, RNA in situ); (Pharyngula:Prim-5, RNA in situ); 1 more
- cux2a: (Segmentation:20-25 somites, RNA in situ); (Pharyngula:Prim-25, RNA in situ); 7 more
- gnb2: (Pharyngula:Prim-5, RNA in situ); (Segmentation:26+ somites, RNA in situ); 3 more
- vamp2: (Pharyngula:Prim-15, RNA in situ); (Segmentation:14-19 somites, RNA in situ); 6 more
- trpc1: (Larval:Protruding-mouth, RNA in situ) PMID:24038627; (Pharyngula:Prim-5, RNA in situ) PMID:24038627
- bcl2l10: (Segmentation:14-19 somites, RNA in situ)
- prkg1b: (Segmentation:26+ somites, RNA in situ); (Segmentation:20-25 somites, RNA in situ); 5 more
- nfasca: (Segmentation:20-25 somites, RNA in situ); (Pharyngula:Prim-5, RNA in situ); 5 more
- neurod1: (Segmentation:14-19 somites, RNA in situ); (Larval:Protruding-mouth, RNA in situ); 5 more
- mef2aa: (Pharyngula:High-pec, RNA in situ); (Pharyngula:Prim-15, RNA in situ); 5 more
- csmd1a: (Segmentation:20-25 somites, RNA in situ); (Pharyngula:Prim-25, RNA in situ); 5 more
- snap25a: (Pharyngula:Prim-5, RNA in situ); (Pharyngula:Prim-25, RNA in situ); 7 more
- ppargc1b: (Hatching:Long-pec, RNA in situ); (Pharyngula:High-pec, RNA in situ); 2 more
- map3k4: (Segmentation:20-25 somites, RNA in situ); (Segmentation:26+ somites, RNA in situ); 1 more
- her4.2: (Segmentation:5-9 somites, RNA in situ); (Segmentation:14-19 somites, RNA in situ); 2 more
- slc71a1-2: (Hatching:Long-pec, RNA in situ) PMID:36124551; (Larval:Day 4, RNA in situ) PMID:36124551
- bnc2: (Pharyngula:High-pec, RNA in situ) PMID:19956727; (Hatching:Long-pec, RNA in situ) PMID:19956727; 6 more
- elavl3: (Segmentation:14-19 somites, RNA in situ) PMID:20839327; (Hatching:Long-pec, RNA in situ) PMID:16487754; 5 more
- apc: (Hatching:Long-pec, RNA in situ); (Segmentation:14-19 somites, RNA in situ); 6 more
- pafah1b1a: (Pharyngula:Prim-5, RNA in situ) PMID:19822223
- selenom (selenoprotein M): (Segmentation:20-25 somites, RNA in situ); (Pharyngula:Prim-25, RNA in situ); 3 more
- ets1: (Pharyngula:Prim-15, RNA in situ); (Hatching:Long-pec, RNA in situ); 2 more
- etv5a: (Pharyngula:High-pec, RNA in situ); (Hatching:Long-pec, RNA in situ)
- malb: (Segmentation:14-19 somites, RNA in situ)
- calm1b: (Pharyngula:Prim-15, RNA in situ); (Pharyngula:High-pec, RNA in situ); 5 more
- cdr2l: (Pharyngula:Prim-15, RNA in situ); (Pharyngula:High-pec, RNA in situ); 2 more
- celf2: (Pharyngula:Prim-5, RNA in situ); (Segmentation:20-25 somites, RNA in situ); 1 more
- zgc:77058: (Segmentation:26+ somites, RNA in situ); (Pharyngula:Prim-25, RNA in situ); 5 more
- nlgn4xa: (Pharyngula:Prim-5, RNA in situ) PMID:20063411
- si:ch211-170a17.1: (Segmentation:14-19 somites, RNA in situ); (Segmentation:26+ somites, RNA in situ); 2 more
- rab6bb: (Pharyngula:Prim-5, RNA in situ); (Pharyngula:Prim-25, RNA in situ); 3 more
- cacnb1: (Pharyngula:Prim-5, RNA in situ); (Hatching:Long-pec, RNA in situ); 5 more
- tacc2: (Segmentation:14-19 somites, RNA in situ)
- neurod4: (Segmentation:14-19 somites, RNA in situ)
- ngfra: (Hatching:Long-pec, RNA in situ) PMID:19041397
- cib2: (Hatching:Long-pec, RNA in situ); (Segmentation:20-25 somites, RNA in situ); 6 more
- csdc2a: (Pharyngula:High-pec, RNA in situ); (Segmentation:20-25 somites, RNA in situ); 5 more
- slc25a51a: (Pharyngula:High-pec, RNA in situ); (Segmentation:26+ somites, RNA in situ); 3 more
- dnajb11: (Pharyngula:Prim-5, RNA in situ); (Segmentation:20-25 somites, RNA in situ); 1 more
- hk1: (Pharyngula:High-pec, RNA in situ); (Pharyngula:Prim-25, RNA in situ); 6 more
- sb:cb35: (Hatching:Long-pec, RNA in situ); (Pharyngula:High-pec, RNA in situ)
- hdac4: (Pharyngula:Prim-5, RNA in situ); (Segmentation:20-25 somites, RNA in situ); 3 more
- aspnat: (Hatching:Long-pec, RNA in situ); (Segmentation:14-19 somites, RNA in situ); 1 more
- gng2 (G protein subunit gamma 2): (Pharyngula:Prim-25, RNA in situ); (Segmentation:14-19 somites, RNA in situ); 1 more
- her4.1 (hairy-related 4, tandem duplicate 1): (Segmentation:5-9 somites, RNA in situ) PMID:19084503
- ckbb: (Segmentation:26+ somites, RNA in situ); (Pharyngula:Prim-25, RNA in situ); 5 more
- isl2b: (Segmentation:14-19 somites, RNA in situ); (Pharyngula:High-pec, RNA in situ); 7 more
- tspan7: (Hatching:Long-pec, RNA in situ); (Pharyngula:High-pec, RNA in situ); 3 more
- st8sia5: (Pharyngula:Prim-25, RNA in situ) PMID:18642128; (Hatching:Long-pec, RNA in situ) PMID:18642128; 2 more
- stum: (Pharyngula:Prim-5, RNA in situ)
- phlda1: (Pharyngula:Prim-25, RNA in situ); (Segmentation:14-19 somites, RNA in situ); 4 more
- nptx1l: (Pharyngula:Prim-25, RNA in situ); (Pharyngula:Prim-5, RNA in situ); 5 more
- mxi1: (Pharyngula:Prim-5, RNA in situ); (Segmentation:20-25 somites, RNA in situ); 2 more
- gabra1: (Adult, immunohistochemistry) PMID:18633686
- hps5: (Pharyngula:Prim-25, RNA in situ); (Segmentation:14-19 somites, RNA in situ); 6 more
- ldha: (Pharyngula:High-pec, RNA in situ); (Hatching:Long-pec, RNA in situ)
- arhgap28: (Pharyngula:High-pec, RNA in situ); (Hatching:Long-pec, RNA in situ)
- nptnb: (Segmentation:20-25 somites, RNA in situ); (Pharyngula:Prim-15, RNA in situ); 5 more
- sb:cb915: (Segmentation:20-25 somites, RNA in situ); (Pharyngula:Prim-5, RNA in situ); 6 more
- ptprfb: (Pharyngula:Prim-5, RNA in situ) PMID:22326027
- rtn4rl1b: (Segmentation:26+ somites, RNA in situ); (Pharyngula:Prim-5, RNA in situ); 3 more
- auts2a: (Segmentation:1-4 somites, RNA in situ) PMID:28626003
- cadm2a: (Pharyngula:High-pec, RNA in situ); (Pharyngula:Prim-25, RNA in situ); 2 more
- ckmt1: (Pharyngula:Prim-15, RNA in situ); (Segmentation:26+ somites, RNA in situ); 6 more
- sema6d: (Segmentation:14-19 somites, RNA in situ)
- nlgn3b: (Pharyngula:Prim-5, RNA in situ) PMID:20063411
- tuba8l3: (Larval:Days 21-29, RNA in situ) PMID:20692250; (Larval:Days 14-20, RNA in situ) PMID:20692250
- ppp3cca: (Pharyngula:Prim-25, RNA in situ); (Segmentation:20-25 somites, RNA in situ); 3 more
- camk2d2: (Hatching:Long-pec, RNA in situ); (Pharyngula:High-pec, RNA in situ); 2 more
- phox2a: (Pharyngula:Prim-5, RNA in situ) PMID:10595509; (Pharyngula:Prim-5, RNA in situ) PMID:17088561; 5 more
- sb:cb8: (Pharyngula:Prim-5, RNA in situ); (Segmentation:20-25 somites, RNA in situ); 1 more
- fgfr2: (Segmentation:14-19 somites, RNA in situ)
- uchl1: (Pharyngula:Prim-25, RNA in situ); (Segmentation:26+ somites, RNA in situ); 5 more
- ppp3cb: (Pharyngula:Prim-15, RNA in situ); (Pharyngula:Prim-5, RNA in situ); 5 more
- slc17a6b: (Segmentation:26+ somites, RNA in situ); (Segmentation:20-25 somites, RNA in situ); 6 more
- nptx2b: (Adult, RNA in situ) PMID:20920793
- hpca: (Hatching:Long-pec, RNA in situ); (Pharyngula:Prim-5, RNA in situ); 6 more
- gria3b: (Pharyngula:Prim-15, RNA in situ); (Larval:Day 5, RNA in situ); 6 more
- ppp1r14ab: (Segmentation:26+ somites, RNA in situ); (Hatching:Long-pec, RNA in situ); 8 more
- pacsin1a: (Pharyngula:Prim-15, RNA in situ); (Pharyngula:High-pec, RNA in situ); 2 more
- pdlim5a: (Pharyngula:Prim-5, RNA in situ) PMID:17937393
- gap43: (Segmentation:20-25 somites, RNA in situ); (Pharyngula:High-pec, RNA in situ); 5 more
- camk2g1: (Segmentation:20-25 somites, RNA in situ); (Pharyngula:Prim-5, RNA in situ); 3 more
- rtn4r: (Pharyngula:Prim-25, RNA in situ) PMID:19041397; (Larval:Day 4, RNA in situ) PMID:19041397
- gapdhs: (Hatching:Long-pec, RNA in situ); (Pharyngula:Prim-15, RNA in situ); 5 more
- zfp36l1a: (Segmentation:14-19 somites, RNA in situ)
- prickle2b: (Pharyngula:Prim-5, RNA in situ); (Segmentation:20-25 somites, RNA in situ); 1 more
- mecom: (Larval:Protruding-mouth, RNA in situ) PMID:18231586; (Larval:Protruding-mouth, RNA in situ) PMID:26436547
- inka1a: (Pharyngula:High-pec, RNA in situ); (Hatching:Long-pec, RNA in situ)
- adcyap1b: (Pharyngula:Prim-25, RNA in situ); (Segmentation:20-25 somites, RNA in situ); 5 more
- gbx1: (Segmentation:14-19 somites, RNA in situ)
- idh1: (Pharyngula:Prim-5, RNA in situ); (Segmentation:26+ somites, RNA in situ); 1 more
- sb:cb176: (Segmentation:1-4 somites, RNA in situ); (Segmentation:10-13 somites, RNA in situ); 1 more
- dpysl2b: (Pharyngula:Prim-5, RNA in situ) PMID:15922676
- nlgn2a: (Pharyngula:Prim-5, RNA in situ) PMID:20063411
- necab2 (N-terminal EF-hand calcium binding protein 2): (Pharyngula:Prim-25, RNA in situ); (Pharyngula:Prim-5, RNA in situ); 3 more
- im:7152348: (Segmentation:26+ somites, RNA in situ); (Segmentation:20-25 somites, RNA in situ); 4 more
- prdm14: (Segmentation:20-25 somites, RNA in situ) PMID:23136389
- prdm16: (Larval:Protruding-mouth, RNA in situ) PMID:18231586
- stxbp1a: (Segmentation:20-25 somites, RNA in situ); (Pharyngula:Prim-15, RNA in situ); 4 more
- ccdc80l1: (Pharyngula:Prim-25, RNA in situ) PMID:22384085; (Pharyngula:Prim-5, RNA in situ) PMID:22384085; 2 more
- selenow1: (Pharyngula:Prim-15, RNA in situ); (Pharyngula:Prim-25, RNA in situ)
- map3k12: (Hatching:Long-pec, RNA in situ); (Segmentation:26+ somites, RNA in situ); 5 more
- mt-atp8: (Pharyngula:Prim-15, RNA in situ); (Pharyngula:Prim-25, RNA in situ)
- aif1l: (Hatching:Long-pec, RNA in situ); (Pharyngula:High-pec, RNA in situ)
- calb2b: (Pharyngula:High-pec, RNA in situ); (Hatching:Long-pec, RNA in situ); 2 more
- map6a: (Segmentation:26+ somites, RNA in situ); (Hatching:Long-pec, RNA in situ); 5 more
- tuba1b: (Segmentation:14-19 somites, RNA in situ); (Hatching:Long-pec, RNA in situ); 7 more
- stat3: (Segmentation:20-25 somites, RNA in situ); (Pharyngula:Prim-25, RNA in situ); 5 more
- s1pr2: (Hatching:Long-pec, RNA in situ); (Pharyngula:Prim-15, RNA in situ); 5 more
- aldocb: (Pharyngula:High-pec, RNA in situ); (Pharyngula:Prim-5, RNA in situ); 6 more
- syt4 (synaptotagmin IV): (Segmentation:14-19 somites, RNA in situ); (Segmentation:20-25 somites, RNA in situ); 6 more
- arhgap32b: (Hatching:Long-pec, RNA in situ); (Pharyngula:High-pec, RNA in situ); 2 more
- eml2: (Pharyngula:Prim-25, RNA in situ); (Hatching:Long-pec, RNA in situ)
- rtn1a: (Pharyngula:Prim-25, RNA in situ); (Pharyngula:High-pec, RNA in situ); 7 more
- atp1a3a: (Hatching:Pec-fin, RNA in situ) PMID:23400780; (Segmentation:20-25 somites, RNA in situ); 7 more
- desi2: (Segmentation:14-19 somites, RNA in situ)
- zgc:91850: (Segmentation:5-9 somites, RNA in situ); (Segmentation:1-4 somites, RNA in situ); 1 more
- eaf2: (Pharyngula:Prim-5, RNA in situ) PMID:19380582
- sb:cb979: (Pharyngula:Prim-15, RNA in situ); (Pharyngula:High-pec, RNA in situ); 5 more
- dmtn: (Pharyngula:Prim-5, RNA in situ)
- flot1a: (Pharyngula:Prim-25, RNA in situ) PMID:15690489; (Hatching:Pec-fin, RNA in situ) PMID:15690489
- clstn1: (Segmentation:14-19 somites, RNA in situ); (Pharyngula:Prim-25, RNA in situ); 5 more
- gpc6a: (Pharyngula:Prim-5, RNA in situ) PMID:24244720
- gnb5b: (Pharyngula:Prim-25, RNA in situ); (Pharyngula:High-pec, RNA in situ); 2 more
- atp6v0cb: (Segmentation:14-19 somites, RNA in situ) PMID:20839327; (Pharyngula:Prim-5, RNA in situ) PMID:20839327
- rtn3: (Pharyngula:Prim-15, RNA in situ); (Pharyngula:Prim-25, RNA in situ); 5 more
- rab40c: (Hatching:Long-pec, RNA in situ); (Pharyngula:High-pec, RNA in situ)
- dla: (Segmentation:10-13 somites, RNA in situ); (Segmentation:5-9 somites, RNA in situ); 2 more
- atp1a3b: (Segmentation:14-19 somites, RNA in situ); (Segmentation:26+ somites, RNA in situ); 7 more
- im:7151712: (Pharyngula:Prim-25, RNA in situ); (Segmentation:20-25 somites, RNA in situ); 5 more
- kcnip3b: (Segmentation:26+ somites, RNA in situ); (Segmentation:20-25 somites, RNA in situ); 3 more
- rbfox1: (Pharyngula:Prim-25, RNA in situ); (Pharyngula:Prim-5, RNA in situ); 3 more
- dlb: (Segmentation:20-25 somites, RNA in situ); (Segmentation:10-13 somites, RNA in situ); 9 more
- nlgn3a: (Pharyngula:Prim-5, RNA in situ) PMID:20063411
- cntn2: (Segmentation:26+ somites, RNA in situ); (Segmentation:20-25 somites, RNA in situ) PMID:10331983; 10 more
- vdac3: (Segmentation:20-25 somites, RNA in situ); (Pharyngula:Prim-5, RNA in situ); 1 more
- gnrhr3: (Hatching:Long-pec, RNA in situ) PMID:16777316
- st8sia4: (Hatching:Long-pec, RNA in situ) PMID:18642128
- phox2bb: (Hatching:Long-pec, RNA in situ) PMID:18351671; (Hatching:Long-pec, RNA in situ) PMID:18071029; 1 more
- nsfa (N-ethylmaleimide-sensitive factor a): (Pharyngula:High-pec, RNA in situ); (Pharyngula:Prim-15, RNA in situ); 7 more
- rprma: (Larval:Protruding-mouth, RNA in situ) PMID:29636669
- syt11a: (Pharyngula:High-pec, RNA in situ); (Hatching:Long-pec, RNA in situ); 6 more
- rgs17: (Pharyngula:Prim-5, RNA in situ); (Segmentation:20-25 somites, RNA in situ); 5 more
- nrn1a: (Pharyngula:High-pec, RNA in situ); (Segmentation:20-25 somites, RNA in situ); 5 more
- unc13c (unc-13 homolog C (C. elegans)): (Hatching:Long-pec, RNA in situ); (Pharyngula:Prim-5, RNA in situ); 5 more
- sox10: (Larval:Day 5, RNA in situ) PMID:20692250; (Pharyngula:Prim-25, RNA in situ) PMID:30840854; 3 more
- map1aa (microtubule-associated protein 1Aa): (Segmentation:26+ somites, RNA in situ); (Pharyngula:High-pec, RNA in situ); 5 more
- syn2b: (Pharyngula:Prim-15, RNA in situ) PMID:25239370
- l1cama: (Pharyngula:High-pec, RNA in situ); (Hatching:Long-pec, RNA in situ)
- tle3a (TLE family member 3, transcriptional corepressor a): (Pharyngula:Prim-15, RNA in situ); (Pharyngula:Prim-25, RNA in situ)
- cpeb4a: (Pharyngula:Prim-25, RNA in situ); (Segmentation:26+ somites, RNA in situ); 3 more
- dre-mir-183: (Larval:Days 7-13, RNA in situ) PMID:15919954; (Larval:Protruding-mouth, RNA in situ) PMID:15919954
- ncam1a: (Pharyngula:Prim-25, RNA in situ); (Pharyngula:Prim-15, RNA in situ); 5 more
- prdm15: (Segmentation:26+ somites, RNA in situ) PMID:18231586; (Segmentation:14-19 somites, RNA in situ) PMID:18231586
- ptprz1b: (Pharyngula:Prim-15, RNA in situ); (Pharyngula:Prim-25, RNA in situ); 3 more
- erbb2: (Pharyngula:Prim-5, RNA in situ) PMID:15797019
- pik3cd: (Pharyngula:High-pec, RNA in situ); (Pharyngula:Prim-25, RNA in situ); 5 more
- ank2b: (Hatching:Long-pec, RNA in situ); (Segmentation:26+ somites, RNA in situ); 5 more
- prox1a: (Hatching:Long-pec, RNA in situ) PMID:18331627; (Hatching:Long-pec, RNA in situ); 1 more
- stx1b: (Segmentation:20-25 somites, RNA in situ); (Pharyngula:Prim-25, RNA in situ); 5 more
- slc71a1-1: (Larval:Day 4, RNA in situ) PMID:36124551; (Hatching:Long-pec, RNA in situ) PMID:36124551
- trpc4a: (Larval:Day 5, RNA in situ) PMID:24038627; (Larval:Protruding-mouth, RNA in situ) PMID:24038627
- onecutl (one cut domain, family member, like): (Hatching:Long-pec, RNA in situ); (Segmentation:14-19 somites, RNA in situ); 6 more
- calm2a (calmodulin 2a (phosphorylase kinase, delta)): (Pharyngula:Prim-15, RNA in situ); (Segmentation:20-25 somites, RNA in situ); 3 more
- nudt9: (Segmentation:14-19 somites, RNA in situ); (Hatching:Long-pec, RNA in situ); 1 more
- gpr158a: (Pharyngula:Prim-25, RNA in situ); (Larval:Day 5, RNA in situ); 6 more
- im:7152092: (Pharyngula:Prim-25, RNA in situ); (Pharyngula:Prim-15, RNA in situ); 5 more
- nefma: (Pharyngula:Prim-25, RNA in situ); (Pharyngula:Prim-5, RNA in situ); 6 more
- appa: (Pharyngula:Prim-25, RNA in situ) PMID:22275008
- trpm2: (Larval:Protruding-mouth, RNA in situ) PMID:23908157; (Larval:Day 5, RNA in situ) PMID:23908157
- sncb: (Pharyngula:Prim-5, RNA in situ); (Larval:Day 5, RNA in situ); 7 more
- im:7136398: (Segmentation:20-25 somites, RNA in situ); (Pharyngula:Prim-15, RNA in situ); 5 more
- scn1laa: (Pharyngula:Prim-5, RNA in situ); (Pharyngula:Prim-25, RNA in situ); 5 more
- eaf1 (ELL associated factor 1): (Pharyngula:Prim-5, RNA in situ) PMID:19380582
- jak1: (Pharyngula:High-pec, RNA in situ); (Pharyngula:Prim-25, RNA in situ); 2 more
- im:7158978: (Pharyngula:Prim-25, RNA in situ); (Pharyngula:Prim-15, RNA in situ)
- aplp2: (Pharyngula:Prim-25, RNA in situ) PMID:22275008
- im:7149055: (Pharyngula:High-pec, RNA in situ); (Hatching:Long-pec, RNA in situ); 5 more
- efnb1: (Pharyngula:Prim-25, RNA in situ); (Hatching:Long-pec, RNA in situ); 5 more
- hacd3: (Segmentation:5-9 somites, RNA in situ); (Segmentation:10-13 somites, RNA in situ); 6 more
- gata3: (Segmentation:26+ somites, RNA in situ); (Pharyngula:Prim-5, RNA in situ); 1 more
- amph: (Segmentation:20-25 somites, RNA in situ); (Pharyngula:Prim-5, RNA in situ)
- her4.5: (Segmentation:14-19 somites, RNA in situ)
- tmem178bb (transmembrane protein 178Bb): (Hatching:Long-pec, RNA in situ); (Larval:Day 5, RNA in situ); 7 more
- st8sia3: (Pharyngula:Prim-5, RNA in situ) PMID:18642128
- dmxl2: (Pharyngula:High-pec, RNA in situ); (Pharyngula:Prim-15, RNA in situ); 6 more
- alcamb: (Hatching:Long-pec, RNA in situ); (Pharyngula:High-pec, RNA in situ); 2 more
- pkma: (Pharyngula:Prim-25, RNA in situ); (Pharyngula:High-pec, RNA in situ); 2 more
- elovl4a: (Segmentation:26+ somites, RNA in situ); (Segmentation:20-25 somites, RNA in situ); 5 more
- ntrk1: (Segmentation:14-19 somites, RNA in situ) PMID:33391871; (Pharyngula:Prim-5, RNA in situ) PMID:33391871
- atp6v0d1: (Pharyngula:High-pec, RNA in situ); (Hatching:Long-pec, RNA in situ)
- ntrk3a: (Larval:Day 6, RNA in situ) PMID:7781913
- irx2a: (Segmentation:26+ somites, RNA in situ); (Pharyngula:Prim-15, RNA in situ); 3 more
- dbh: (Hatching:Long-pec, RNA in situ) PMID:18417109
- btbd6b: (Segmentation:14-19 somites, RNA in situ) PMID:20080956; (Segmentation:5-9 somites, RNA in situ); 8 more
- cbfb: (Segmentation:14-19 somites, RNA in situ) PMID:28708822; (Segmentation:10-13 somites, RNA in situ) PMID:28708822; 2 more
- dusp4: (Segmentation:14-19 somites, RNA in situ)
- flrt1a: (Pharyngula:High-pec, RNA in situ); (Segmentation:26+ somites, RNA in situ); 5 more
- nkx2-3: (Hatching:Long-pec, RNA in situ) PMID:19777590
- klc1a: (Pharyngula:Prim-25, RNA in situ); (Segmentation:20-25 somites, RNA in situ); 5 more
- midn: (Pharyngula:Prim-15, RNA in situ); (Segmentation:26+ somites, RNA in situ); 3 more
- anxa13l: (Pharyngula:Prim-25, RNA in situ); (Pharyngula:Prim-5, RNA in situ); 6 more
- slc35g2b: (Pharyngula:Prim-15, RNA in situ); (Pharyngula:Prim-25, RNA in situ); 3 more
- cxcr4b: (Segmentation:10-13 somites, RNA in situ); (Segmentation:10-13 somites, RNA in situ) PMID:16129396; 5 more
- prkg1a: (Pharyngula:Prim-5, RNA in situ); (Segmentation:14-19 somites, RNA in situ); 6 more
- isl1a: (Pharyngula:Prim-15, RNA in situ) PMID:23078916; (Pharyngula:Prim-25, RNA in situ) PMID:20946666
- ahcyl1: (Pharyngula:High-pec, RNA in situ); (Hatching:Long-pec, RNA in situ)
- pbxip1b: (Pharyngula:High-pec, RNA in situ); (Pharyngula:Prim-25, RNA in situ); 5 more
- cntfr: (Pharyngula:Prim-25, RNA in situ); (Pharyngula:Prim-15, RNA in situ); 3 more
- twf1b: (Hatching:Long-pec, RNA in situ); (Pharyngula:Prim-25, RNA in situ); 2 more
- esrrga: (Pharyngula:High-pec, RNA in situ); (Larval:Protruding-mouth, RNA in situ); 6 more
- sptan1: (Larval:Protruding-mouth, RNA in situ) PMID:17331725; (Pharyngula:Prim-25, RNA in situ) PMID:17331725; 1 more
- nptx2a: (Larval:Protruding-mouth, RNA in situ) PMID:25466900; (Hatching:Long-pec, RNA in situ) PMID:20920793; 3 more
- thsd7aa: (Hatching:Long-pec, RNA in situ) PMID:21520329
- fgf13a: (Larval:Protruding-mouth, RNA in situ) PMID:27593944; (Pharyngula:Prim-15, RNA in situ); 6 more
- fkbp1b (FKBP prolyl isomerase 1B): (Pharyngula:High-pec, RNA in situ); (Hatching:Long-pec, RNA in situ); 5 more
- foxg1a: (Pharyngula:Prim-5, RNA in situ) PMID:37283310
- disc1: (Hatching:Long-pec, RNA in situ) PMID:21859895
- amigo1: (Segmentation:20-25 somites, RNA in situ); (Segmentation:26+ somites, RNA in situ); 1 more
- rundc3ab: (Pharyngula:Prim-5, RNA in situ); (Pharyngula:Prim-15, RNA in situ); 4 more
- islr2: (Pharyngula:Prim-25, RNA in situ); (Hatching:Long-pec, RNA in situ); 6 more
- tagln3b: (Pharyngula:High-pec, RNA in situ); (Segmentation:20-25 somites, RNA in situ); 5 more
- dnajc5aa: (Hatching:Long-pec, RNA in situ); (Pharyngula:High-pec, RNA in situ); 2 more
- si:dkey-56m19.5: (Segmentation:14-19 somites, RNA in situ); (Pharyngula:Prim-25, RNA in situ); 6 more
- cnr1: (Hatching:Long-pec, RNA in situ) PMID:18378465
- slc44a2: (Pharyngula:High-pec, RNA in situ); (Pharyngula:Prim-15, RNA in situ); 2 more
- hey2: (Segmentation:20-25 somites, RNA in situ); (Pharyngula:High-pec, RNA in situ); 5 more
- map1lc3a: (Segmentation:20-25 somites, RNA in situ); (Pharyngula:Prim-5, RNA in situ); 1 more
- zgc:92827: (Pharyngula:Prim-25, RNA in situ); (Segmentation:20-25 somites, RNA in situ); 5 more
- rassf2a: (Segmentation:20-25 somites, RNA in situ); (Hatching:Long-pec, RNA in situ); 3 more
- prelp: (Hatching:Long-pec, RNA in situ); (Pharyngula:High-pec, RNA in situ)
- cntn1a: (Pharyngula:Prim-15, RNA in situ); (Pharyngula:Prim-5, RNA in situ); 5 more
- mllt11: (Hatching:Long-pec, RNA in situ); (Segmentation:20-25 somites, RNA in situ); 5 more
- pdia8: (Pharyngula:Prim-25, RNA in situ); (Segmentation:20-25 somites, RNA in situ); 5 more
- plppr1: (Pharyngula:Prim-5, RNA in situ); (Segmentation:26+ somites, RNA in situ); 1 more
- nr6a1a: (Pharyngula:Prim-5, RNA in situ) PMID:41733738; (Pharyngula:Prim-5, RNA in situ); 3 more
- tsc22d1: (Pharyngula:Prim-25, RNA in situ); (Pharyngula:Prim-15, RNA in situ)
